GO term: establishment of mitotic spindle localization
Species: Macaca mulatta
Database: Gene Ontology annotations
Description: The cell cycle process in which the directed movement of the mitotic spindle to a specific location in the cell occurs.
Identifier: GO:0040001
Synonyms: establishment of mitotic spindle localisation; mitotic spindle positioning; mitotic spindle positioning or orientation; spindle positioning involved in mitotic cell cycle
Parent terms: is a establishment of spindle localization; is a microtubule cytoskeleton organization involved in mitosis
Child terms with annotated genes: establishment of mitotic spindle orientation (26)
Aspect: biological process
Evidence codes: IBA biological aspect of ancestor; IEA electronic annotation

Genes annotated directly (4):
- CLASP1 (cytoplasmic linker associated protein 1): involved in, IBA
- CLASP2 (cytoplasmic linker associated protein 2): involved in, IBA
- KPNB1 (karyopherin subunit beta 1): involved in, IEA
- NUSAP1 (nucleolar and spindle associated protein 1): involved in, IBA; IEA

Further genes annotated to more specific terms (26):
ANKFN1, ARHGEF2, CCDC66, CDK5RAP2, CENPA, DCTN1, ENKD1, GJA1, GPSM1, GPSM2, HDAC3, HTT, ITGB1, KAT5, MAPRE1, MISP, NDC80, NDE1, NDEL1, NSFL1C, NUMA1, PAFAH1B1, PKHD1, SPDL1, UBXN2B,
ZW10
